# FATZ binding

Organism: Macaca mulatta
Source: Gene Ontology annotations
Aspect: molecular function
Evidence codes: IEA electronic annotation

Binding to a member of the FATZ family of proteins, filamin-, actinin-, and telethonin-binding proteins of the Z-disc of striated muscle. FATZ proteins are located in the Z-disc of the sarcomere and are involved in a complex network of interactions with other Z-band components.

Genes annotated directly (2):
- MYOZ1 (myozenin 1): enables, IEA
- ACTN2 (actinin alpha 2): enables, IEA

Identifier: GO:0051373
Synonyms: calsarcin 1 binding; calsarcin 2 binding; calsarcin 3 binding; calsarcin binding; FATZ 1 binding; FATZ 2 binding
Parent terms: is a cytoskeletal protein binding
